Organism: Homo sapiens
Source: PanelApp Australia gene panels (green: diagnostic grade; amber: borderline; red: low evidence)

Genes on the panel (8):
- AIRE (autoimmune regulator): green, (biallelic; Autoimmune polyendocrine syndrome type 1 MONDO:0009411)
- CASR (calcium sensing receptor): green, (both monoallelic and biallelic (but biallelic mutations cause a more severe disease form); autosomal dominant hypocalcemia 1 MONDO:0011013) PMID:7916660 PMID:7726161
- GATA3 (GATA binding protein 3): green, (monoallelic; Hypoparathyroidism-deafness-renal disease syndrome MONDO:0007797) PMID:10935639 PMID:11389161
- GCM2 (GCM transcription factor 2): green, (biallelic; Hypoparathyroidism, familial isolated 2, OMIM #618883)
- GNA11 (G protein subunit alpha 11): green, (monoallelic; autosomal dominant hypocalcemia MONDO:0018543) PMID:23802536 PMID:23802516
- PTH (parathyroid hormone): green, (both monoallelic and biallelic; familial isolated hypoparathyroidism due to impaired PTH secretion MONDO:0016000) PMID:2212001 PMID:1302009
- TBCE (tubulin folding cofactor E): green, (biallelic; hypoparathyroidism-retardation-dysmorphism syndrome MONDO:0009426) PMID:27666369
- TBX1 (T-box transcription factor 1): green, (monoallelic; DiGeorge syndrome MIM# 188400; Velocardiofacial syndrome MIM# 192430) PMID:20301696 PMID:16684884

Panel: Familial hypoparathyroidism
This panel contains genes associated with familial hypoparathyroidism. It has been compared against the Genomics England PanelApp 'familial hypoparathyroidism' panel V3.1, with all discrepancies reviewed and resolved (August 2025).
Parent terms: is a Endocrine disorders
